# protein-arginine omega-N monomethyltransferase activity

Organism: Gallus gallus
Source: Gene Ontology annotations
Aspect: molecular function
Evidence codes: IBA biological aspect of ancestor; IEA electronic annotation; ISS sequence or structural similarity

Catalysis of the addition of a methyl group to either of the unmethylated terminal nitrogen atoms (also called omega nitrogen) in peptidyl-arginine to form an omega-N-G-monomethylated arginine residue. The reaction is S-adenosyl-L-methionine + [protein]-L-arginine = S-adenosyl-L-homocysteine + [protein]-Nomega-methyl-L-arginine.

Genes annotated directly (2):
- PRMT1 (protein arginine methyltransferase 1): enables, IBA; IEA
- PRMT7 (protein arginine methyltransferase 7): enables, IEA; ISS

Identifier: GO:0035241
Synonyms: protein arginine omega-N monomethylase activity
Parent terms: is a protein-arginine N-methyltransferase activity
